Organism: Gallus gallus
Source: Gene Ontology annotations
Aspect: molecular function
Evidence codes: IEA electronic annotation

Genes annotated directly (1):
- A0A8V0Y8Z7: enables, IEA

GO term: inositol-1,4,5,6-tetrakisphosphate 3-kinase activity
Catalysis of the reaction: 1D-myo-inositol 1,4,5,6-tetrakisphosphate + ATP = 1D-myo-inositol 1,3,4,5,6-pentakisphosphate + ADP + H+.
Identifier: GO:0000824
Synonyms: inositol 1,4,5,6-tetrakisphosphate 3-kinase activity
Parent terms: is a inositol tetrakisphosphate kinase activity
